GO term: glycerol metabolic process
Species: Pseudomonas aeruginosa PAO1
Database: Gene Ontology annotations
Description: The chemical reactions and pathways involving glycerol, 1,2,3-propanetriol, a sweet, hygroscopic, viscous liquid, widely distributed in nature as a constituent of many lipids.
Identifier: GO:0006071
Synonyms: glycerol metabolism
Parent terms: is a carbohydrate metabolic process; is a polyol metabolic process
Child terms with annotated genes: glycerol catabolic process (3)
Aspect: biological process
Evidence codes: IEA electronic annotation; ISS sequence or structural similarity

Genes annotated directly (2):
- glpK (glycerol kinase): involved in, ISS
- PA3579 (glycerol kinase): involved in, ISS

Genes annotated directly: involved in, IEA (4):
- glpQ (glycerophosphoryl diester phosphodiesterase)
- PA2352 (glycerophosphoryl diester phosphodiesterase)
- PA2990 (phosphodiesterase)
- PA4792 (hypothetical protein)

Further genes annotated to more specific terms (1):
PA1487
